Organism: Gallus gallus
Source: Gene Ontology annotations
Aspect: molecular function
Evidence codes: IBA biological aspect of ancestor; IEA electronic annotation

Genes annotated directly (3):
- CNR1: enables, IEA
- GPR55: enables, IBA; IEA
- CNR2: enables, IEA; IBA

GO term: cannabinoid receptor activity
Combining with a cannabinoid to initiate a change in cell activity. Cannabinoids are a class of diverse chemical compounds that include the endocannabinoids and the phytocannabinoids.
Identifier: GO:0004949
Synonyms: cannaboid receptor
Parent terms: is a G protein-coupled receptor activity
